# PMC7041704-JEM 20180649 TableS1.xlsx-shared LPS Downregulated genes-Unnamed 6 IRF6

Organism: Homo sapiens
Source: Enrichr library Rummagene transcription factors
Set type: gene sets mined from supplementary tables of open-access papers
Resource: https://rummagene.com/

Genes (919):
PLA2G15, CD300A, SCAMP5, MS4A4A, AP2A2, DOCK2, IFFO1, CD33, CD84, SNX18, FRMD4B, SNAI3, MKS1, CBX7, KCNIP2, NISCH, DDN, CD1D, ALAD, KLRC4, PPP1R3E, MBOAT1, DPEP2, PLXND1, SIDT1,
GALM, BDH1, B4GAT1, RAP1GAP2, YPEL1, KLRC4-KLRK1, HPGDS, DGLUCY, ACSS1, ARHGAP26, ITPKB, SLC15A2, KLHL24, CRACDL, IFT172, MRNIP, TBC1D14, CCDC134, TRIL, SLC24A4, KCTD12, ZKSCAN3, ABCA7, ITPRIPL1, KL,
DHRS3, RTL5, SHMT1, SEPTIN3, GIMAP7, AMDHD2, CLMN, CALCOCO1, HRH2, APBB1IP, SERPINF2, KCNMB4, ZMYM3, NUDT6, SKIDA1, CCDC152, ACCS, FUZ, FFAR4, VWA5A, FOXRED2, FAM217B, PLB1, G6PC1, SKOR1,
TESC, ENG, WAS, GIMAP6, ARRB1, ABHD15, FRRS1, CELF2, ZC3H12D, SELENOP, SLC2A9, SLC18B1, MAML3, RPP25, IER5L, SAMD11, MROH6, PRELID3A, TLR7, RENBP, RAB37, GAL3ST4, ZMYND12, SOWAHD, FAM13C,
REPS2, SFMBT2, ARPIN, FGD5, ZMAT1, ARL4C, PRRG4, FCGR1A, ANXA2R, LILRB2, EFCAB7, CCNB3, M1AP, NFAM1, LGI2, MYO7A, TMEM119, PER3, NMRK1, PEX11G, CORO1A, UTRN, SLC7A8, ADAMTS17, DEPTOR,
KLRC1, ITGAM, RNF166, HAL, MS4A6A, MAST3, PLXNC1, MAF, FAXDC2, SLC12A9, SLC6A12, AVPI1, CEACAM4, PYHIN1, CPNE8, SH3PXD2A, NLRP6, INPP5D, SH3BGR, ADCY7, C5, LMTK1, ARHGAP15, PIPOX, NCF4,
GFRA2, NHLRC4, HSPBAP1, RAB3A, GGA2, TMEM100, ZNF467, ANKRD44, TANGO2, APPL2, SLC38A3, RAP2B, ABHD12, STON2, SLC16A14, SORBS3, SH2B2, NATD1, CCNG2, SETDB2, FES, FHAD1, CEACAM21, LGR4, HFE,
DNASE2, OSR2, F13A1, DCHS1, SYCP2, CKLF, DENND11, LYRM9, CCN5, ICA1, KCNAB1, TMEM91, OCEL1, ROR2, PASK, ADGRG5, CCDC121, IL17RC, PGBD5, LPAR5, TSHZ1, IRAG2, DYRK4, LMO2, SYK,
ABI3, DDB2, CCR3, CYB5R5, FIG4, SLCO2B1, ZFP36L2, NECAB2, RUNDC3A, THRA, LDLRAD4, REEP4, PTGS1, CEBPE, RIMBP3B, SLA, EPOR, SRGAP3, LYL1, PPOX, PRAM1, RCBTB2, GALNT15, CTDSP2, APOBEC3F,
ANKH, TYSND1, ETV1, CDKN2C, ALDH3B1, MGAT4A, ARHGAP18, ARMC2, CNNM3, MIF4GD, MYCL, SPATA7, ALOX5, CXXC4, PLXDC2, FGD3, SLC49A4, CERS4, ATOSA, MYO18A, PRX, CRHBP, ITGA4, THYN1, PRKCA,
GRIN3A, SLFN13, LIPT1, STK32B, TMEM273, RUNX3, SH3TC1, PECR, EDA, HOXB7, SLC37A4, APOBEC3B, GASK1A, HHEX, MERTK, KLHL6, PAN2, GNG7, CAND2, ATOH8, PTGR3, ATP8A1, STX1B, PDK2, INSR,
SLC68A1, VMAC, MARCHF8, SGMS1, ITSN1, CARF, PDCD4, MBP, ARHGAP45, DRAM2, FGL1, SATB1, PITPNC1, C5AR2, PPP1R12B, ABHD2, SLC43A1, SLC23A2, RCN3, PLEKHA6, SIGLEC16, SHROOM1, SSBP2, CD244, LMTK3,
BRI3BP, AMDHD1, NEIL1, ACSF2, CTTNBP2, GSDMA, LILRA2, LILRA6, RPS6KA5, FMO5, MSH5, FRAT2, MXI1, TXK, TPK1, RAD51AP1, STARD9, ADAMTS15, PYCARD, ELMO1, PAQR7, GIMAP1, GCNT1, ACER2, ZBED3,
MS4A4E, TOX2, NLRP1, PGPEP1, COLEC12, GHDC, DRC10, P2RX1, PDGFRB, MTHFR, CAMK1, S100Z, KLHDC8B, APOBEC3H, GRAP, BMF, FAM117B, ANKS1A, YPEL3, SLC26A8, PHF7, TMEM37, TMEM121B, GDF5, GNPDA1,
SIGLEC5, RNF112, FOXO4, CD200R1L, RIMBP3C, SLC38A4, SPIRE2, PECAM1, CASTOR1, SLFN11, SUOX, MISP3, PPM1M, CEACAM3, PLCXD1, SUSD3, SELPLG, SIDT2, LRRC45, SNX29P2, SH2D3C, RCOR2, TMEM80, ATP6V0D2, ZNF846,
UNC5CL, F2RL3, USP51, ABHD10, NOS1AP, ZNF362, SMYD4, FAAP24, SCRN2, RASGRP2, GRAPL, PLCB2, OLFML2B, LPAR6, GPR20, GPR34, RGS18, CCSAP, SIRT3, FCGR1BP, TESK2, AP1B1, GPR155, PDIK1L, DENND1C,
SIGLEC14, MAMSTR, ADAMTS10, LRRC39, CNRIP1, GPBAR1, CENPP, CITED2, HSDL2, RIMBP3, CD302, RASGRP4, MST1, MNS1, JAML, DISC1, SIGLEC10, SLAMF6, BOLA1, ACACB, SCN4B, ALDH3A2, ALX4, KMT5C, STYXL2,
TMEM86A, MAB21L1, NOXA1, SESN1, MGME1, APCDD1, TSC22D3, GLUL, LMNTD2, CDKN1C, ITGA9, LIAS, CCS, KANK2, KLRG1, ZKSCAN4, PLEKHH3, GAB1, TMEM71, PDK4, FMO4, H1-0, AGAP2, NIPSNAP3B, KBTBD3,
PAIP2B, SLC40A1, ANKRD35, STAB1, PRKG2, SPTLC3, PDE6B, TTYH2, KBTBD7, FRAT1, INKA1, NR3C2, APOBEC3D, ATG4C, CX3CR1, C2CD5, GPR162, EHMT2, SIT1, APBA1, IGFLR1, LMOD1, RNF135, CHST13, PRIM1,
HAND2, NDRG2, PSIP1, HENMT1, SMIM1, BCAS3, COLGALT2, CARD9, MIDEAS, VWF, SLC27A1, INMT, IDH1, FBXO24, PRICKLE1, EFCAB12, TXNIP, ZBTB14, ENTPD1, EPHB3, NHLRC3, THEM6, MIS18BP1, FAM20A, TNFRSF11A,
PPARGC1B, CSF1R, ABHD8, IL16, PARD6A, CNNM2, PRRT1, LBHD1, SLC46A3, TMEM169, AMT, LRRC28, GALT, ARHGAP19, ARHGEF6, GDPD3, IL21R, GRAMD4, TGFBR3L, PROCA1, KIZ, DISP1, TMC8, ATM, FAM13A,
CABLES1, KCNQ1, SMTNL2, KLRK1, PADI2, SLC16A5, EYA2, NHS, CLEC3B, SORL1, PTPN18, STOM, SCARB1, ZBTB4, ACSS3, REEP1, HSBP1L1, ABCC5, NICN1, AMY1C, RYR1, CD300LF, IRAG1, TMEM143, NLRX1,
TEF, ARHGEF37, HS3ST1, NOD1, NR2F2, NFATC2, RASAL1, PANK1, HVCN1, NCKAP1L, LILRA4, LRP5, COQ8A, ZFHX3, MAP3K1, HOXB6, MYO1A, FGFBP3, RHOBTB1, SLC36A1, PRSS36, HAUS4, AMY2B, LINGO3, GCSAM,
CD36, ADHFE1, RHOBTB2, MAPRE2, PALD1, HOXB4, CTSC, ACP3, PPM1L, SLC45A4, MROH8, SPAG8, TPCN1, FYB1, TMEM144, EEPD1, RPGRIP1, CD180, ASB13, MTUS1, GIMAP4, WWP1, NINJ2, HGF, PAQR4,
CBX4, MYO15A, ARHGAP6, PMFBP1, TSGA10, PTCH2, RMDN2, TRIM45, PDE2A, UAP1L1, CYP4V2, YPEL4, HDAC5, CXCR2, ANKAR, IGSF21, GREB1, DRC7, ZNF395, NAPSA, SDS, PKDCC, PCSK9, PSTPIP1, CCDC88B,
TPST2, MAP3K12, IQCE, FAM174B, LOXL3, CASS4, TMEM53, NFIA, DOK2, IMPA2, OTULINL, GPR150, MRC1, PKD1L3, LILRA3, SLC29A1, SLC29A3, ADRB2, ZIC1, ACADS, GAB3, SCRT2, ANKRD23, FCRLB, TBC1D4,
PDK3, DTNB, TRDN, TM6SF1, GNGT2, MNDA, SCIMP, WDR91, FN3K, ADAP2, EHHADH, SLA2, TMC6, APOBEC3G, SNX29, SIGLEC11, MPPE1, TTC7A, RREB1, MPPED2, MYH7B, CCDC170, INHBB, KHK, PCED1B,
RGS2, TMEM94, MEF2C, RHPN1, LRRC4, STAC3, ZCCHC24, PCSK4, BAIAP2, RGS10, DENND2A, CBX8, OSGEPL1, MPP1, SYTL3, GDPD1, ACBD4, ADGB, LY6G5C, CMTM1, ANKRD34A, DEF6, HLA-DMB, DTWD2, S1PR1,
FBXO16, DLEC1, AMY2A, OPRL1, SLC28A1, TFCP2L1, MARCHF1, KLF1, AIFM3, PEX11A, TNFSF13, CD248, MMRN2, ADGRD1, IRX3, NAIP, RGS14, PTPRCAP, INKA2, KIAA0513, TP53INP1, ZNF704, SHPK, ZNF821, WDFY2,
FZD2, TET1, CRACR2B, CAT, PMP22, PIK3C2B, HMOX1, MFNG, TBX6, ZNF703, RNF125, NOTCH1, TNFRSF25, IGF1, SLC37A2, ADCY4, L3MBTL1, BMP4, SLC48A1, DDIT4L, CEP162, MVB12B, PARVG, TREML1, PNPLA7,
PXMP4, CIITA, ZFP14, CACFD1, SFXN2, ATG16L2, TMEM107, MYO1F, MBNL3, KCNJ5, TRIM63, RASGEF1C, RAB42, CALHM2, LMO3, SLC46A1, SPATA25, PAX3, SLC9A9, CSRNP3, MS4A6E, PBX1, ASRGL1, ST3GAL5, BSCL2,
BLNK, DOCK11, AKNA, MYCLP1, TMEM266, P2RY13, CFAP44, ARHGAP9, KCNN1, EPS8, NAPRT, TNFSF12, LILRB1, CEP68, NRROS, SOX12, COL23A1, CD101, TAL1, DAB2, PYGL, TK2, GCHFR, ANKRD9, TBC1D10C,
TTC21A, BLVRB, CALCR, CYSLTR1, GLCCI1, RUNX1T1, KATNAL2, PCDH18, CDH26, UNC80, FOXL2, ARHGAP4, RIMS3, TMIGD3, OSBPL7, MAN1C1, AMY1B, BMP2K, PTCH1, CMTM7, FLI1, HACD4, TCP11L2, TRERF1, GRK2,
GPR171, RGS12, FAM53B, HADH, MRGPRF, IQCC, INPP4A, TRIM50, RGS19, CRYL1, CEBPA, ATP7A, ORAI3, STAG3, SHE, SECTM1, AVPR2, CD200R1, TGFBR2, HSF4, VASH1, DIP2A, TNFSF12-TNFSF13, VSIR, KIF26A,
NUDT16, TMC7, POFUT3, RAB3IL1, ATP8B3, SV2B, SIGIRR, CHKA, NDRG3, ZNF385A, PLEKHG5, MST1L, KCNAB2, PFKFB2, ASCL4, FAM78A, DNAAF11, SLC25A35, NRN1, ABCC6, ZFHX4, SLC4A11, NPL, GPER1, IQSEC1,
MYOM1, LRFN1, SLC24A1, LGALS12, BCL2L11, NIPSNAP3A, PCDH12, RNF208, HSD17B11, PNMA8B, CPEB1, SESN3, TLR5, DBP, SNX21, ZNF652, CCDC28A, LILRA1, CREB3L4, CACNB4, ASPRV1, HDDC3, ASPNAT, METTL27, MINDY1,
LILRB5, P2RY12, PLCD1, MAPK3, NEB, AMACR, SIGLEC6, SMARCA2, PELI2, MRO, RGS8, NR1D1, AMY1A, ABI3BP, TSSK6, CD7, FSTL4, PIK3IP1, ECH1

Study: PMC7041704
